microRNA set: AGUGUAG
Species: Homo sapiens
Database: miEAA, miRBase Seed family mature

microRNAs (1):
hsa-miR-4280
